Increased circulating hemoglobin concentration
Homo sapiens, Human Phenotype Ontology gene annotations

Concentration of hemoglobin in the blood circulation above the upper limit of normal.

Identifier: HP:0001900
Synonyms: Increased haemoglobin; Increased haemoglobin concentration; Increased Hb; Increased Hb concentration; Increased hemoglobin; Increased hemoglobin concentration
Parent terms: is a Polycythemia; is a Abnormal hemoglobin concentration

Genes with this phenotype in their diseases (14):
- BPGM (bisphosphoglycerate mutase): hemolytic anemia due to diphosphoglycerate mutase deficiency (OMIM:222800, 1/1)
- EGLN1 (egl-9 family hypoxia inducible factor 1): erythrocytosis, familial, 3 (OMIM:609820)
- EPAS1 (endothelial PAS domain protein 1): erythrocytosis, familial, 4 (OMIM:611783, 6/6)
- EPO (erythropoietin): erythrocytosis, familial, 5 (OMIM:617907)
- EPOR (erythropoietin receptor): primary familial polycythemia due to EPO receptor mutation (OMIM:133100, 33/33)
- HBA1 (hemoglobin subunit alpha 1): erythrocytosis, familial, 7 (OMIM:617981)
- HBA2 (hemoglobin subunit alpha 2): erythrocytosis, familial, 7 (OMIM:617981)
- HBB (hemoglobin subunit beta): erythrocytosis, familial, 6 (OMIM:617980, 17/17)
- JAK2 (Janus kinase 2): primary familial polycythemia due to EPO receptor mutation (OMIM:133100, 33/33); polycythemia vera (OMIM:263300)
- KCNN4 (potassium calcium-activated channel subfamily N member 4): Dehydrated hereditary stomatocytosis (ORPHA:3202, occasional)
- PIEZO1 (piezo type mechanosensitive ion channel component 1 (Er blood group)): Dehydrated hereditary stomatocytosis (ORPHA:3202, occasional)
- SH2B3 (SH2B adaptor protein 3): primary familial polycythemia due to EPO receptor mutation (OMIM:133100, 33/33)
- SLC4A1 (solute carrier family 4 member 1 (Diego blood group)): Dehydrated hereditary stomatocytosis (ORPHA:3202, occasional)
- VHL (von Hippel-Lindau tumor suppressor): Chuvash polycythemia (OMIM:263400, 9/9)
